GO term: microtubule cytoskeleton organization involved in mitosis
Species: Mus musculus
Database: Gene Ontology annotations
Description: Any microtubule cytoskeleton organization that is involved in mitosis.
Identifier: GO:1902850
Synonyms: microtubule cytoskeleton organisation involved in mitosis; microtubule dynamics involved in mitosis
Parent terms: is a microtubule cytoskeleton organization; is a mitotic cell cycle process
Child terms with annotated genes: mitotic spindle organization (106); establishment of mitotic spindle localization (41)
Aspect: biological process
Evidence codes: IEA electronic annotation; ISO sequence orthology; ISS sequence or structural similarity

Genes annotated directly (4):
- Ccdc66 (coiled-coil domain containing 66): involved in, ISS; IEA; ISO
- Cdk1 (cyclin dependent kinase 1): involved in, IEA; ISO
- Setd2 (SET domain containing 2): involved in, ISS; IEA; ISO
- Tacc3 (transforming, acidic coiled-coil containing protein 3): involved in, ISO

Further genes annotated to more specific terms (136):
Tpx2 Plk5 Kansl3 Snhg15 Nusap1 Zfp207 Ccdc61 Kpnb1 Plk1 Nudc Abraxas1 Ndc80 Kif4 Mzt1 Khdc3 Vcp Hdac3 Pcnt Mcph1 Nek2 Dctn6 Tacc2 Incenp Cep192 Cdk5rap2
Golga2 Spice1 Map4 Arhgef10 Stag1 Kif15 Ilk Tbce Spast Cdca8 Nin Clasp1 Kansl1 Poldip2 Aaas Ankfn1 Cep57 Tacc1 Kif11 Ints13 Poc1a Sapcd2 Rangrf Dync1h1 Prc1
Stag2 Ccnb1 Rcc1 Fam110a Wdr62 Efhc1 Ptpa Map10 Zw10 Plk2 Cep126 Spry2 Kifc5b Ubxn2b Itgb1 Sbds Dynlt1b Ndel1 Birc5 Rhoa Stil Numa1 Prickle1 Enkd1 Pafah1b1
Ckap2l Smc1a Flna Rab11a Map1s Plk3 Kifc1 Kat5 Cep57l1 Wrap73 Kif23 Smc3 Arhgef2 Racgap1 Pkhd1 Stmn1 Pax6 Abraxas2 Cdc20 Spc25 Nde1 Spry1 Afg2b Fgf10 Chek2
Inppl1 Pibf1 Gpsm2 Nsfl1c Cenph Cltc Gja1 Mybl2 Misp Cenpe Cenpa Cdkl5 Cfap100 Lsm14a Map9 Aurkb Eml1 Mad2l1 Dctn2 Dlgap5 Kif3b Htt Mapre1 Dctn1 Clasp2
Tubg2 Bccip Gpsm1 Ckap5 Aurkc Aurka Spdl1 Kif2a Nuf2 Tubg1 Uhrf1
